Organism: Homo sapiens
Source: ChEA3, Enrichr query co-occurrence library
Content: the 300 genes that most often appear with the factor in gene lists submitted for enrichment analysis

Co-occurring genes (295):
RGS18, CXCL10, EGR1, TIGIT, CD69, CPA4, GZMK, TRAT1, CXCL8, ZNF831, GBP5, CNOT6, GPR171, BHLHE40, CST7, COLEC11, RGS1, FOS, CCR6, IFI44L, IL7R, PXDN, TENT5C, SELL, TOX,
CD200R1, DUSP5, HOOK2, IL18RAP, TBX21, FMO4, CYTIP, DPYSL2, CLCA3P, PMEL, CD96, KLRB1, CRTAM, IRF4, BTLA, PRDM1, GZMA, ADH7, GNLY, PYHIN1, CXCL13, IKZF3, CLECL1, FCRL3, GZMH,
ABCB1, GFI1, BTG2, TLR10, CXCR4, ZBP1, VCAN, HSPA6, MRTFA, CD38, EOMES, IL2RA, GPR183, RGS2, THBS1, SYNM, CCL5, CTLA4, TNFAIP6, DPP4, PVRIG, SLAMF7, FGFR1, CCR7, DTHD1,
TRPM2, GZMB, HHAT, ICOS, CD2, ST8SIA1, ABI3BP, MS4A2, CD28, VCAM1, PRDM8, POU2AF1, PLEK, RSAD2, GPR18, IL21R, TNFRSF1B, HOOK1, CD36, NLRP6, BIRC3, LGALS12, AURKB, PTP4A3, ZAP70,
FCRL5, GIMAP7, CD180, BTF3P11, TAGAP, LTB, LGALSL, CD5, AIM2, ZEB2, SLC2A3, TNIP3, KLRG1, FOSB, DLGAP2, IFNG, EPSTI1, DDR2, SCN3A, HECA, KLRD1, CCR5, SAMSN1, LRIG1, BCL2L11,
LEF1, NR4A3, CHN2, SCML4, FCGR1A, MS4A14, GZMM, NCOA3, RORA, SAMD3, STAMBPL1, BLK, PDCD1, SLAMF6, KCNMB3, TNFRSF9, CPAMD8, SAMD9L, DDIT4, IKZF1, SLAMF1, ERMN, IDO1, PCDHB16, IL10RA,
PLXNC1, H2AC6, MX1, PMAIP1, MCF2L2, ZNF117, LY9, IL32, SEMA4D, TBC1D10C, USH2A, PDE4DIP, CD160, DMTF1, ABCD2, C3, CD6, CD84, MYBL1, STAT4, SP140, IL10, TSHZ2, FZD9, LAG3,
ASCL2, DUSP4, DLEC1, XCR1, IPCEF1, XAF1, LAMP3, IFIT3, P2RX7, DUSP10, LAX1, LOXL2, KCNA3, IL15, CADM1, PRF1, BCL2A1, CYP21A2, ARHGAP15, PTPN22, CD79A, ARID5B, ITK, TCL1A, NEURL1,
VNN2, CD37, JUNB, SLC4A10, DUSP2, BANK1, CD52, TGFBR3, LRRC32, DDX60, HYAL1, GPR68, ADRB2, ANXA1, NIBAN3, GATA3, FCRL1, VSIG2, PROK2, CD19, TLL1, ETS1, CXCR5, GPR174, CCL4,
ID2, IFI27, OAS1, KNL1, PTGDS, TINAGL1, JAKMIP1, TLR6, IL16, TENM1, TMEM156, TP73, CHI3L2, EFNA2, FCRLA, FCRL6, S100A8, PDE4B, TXK, MGAM, CES1, IRF8, CD40LG, COL1A1, BCL11B,
ENC1, ARHGEF3, IL2RB, GCSAM, SMIM29, AKR1C3, FCRLB, ARL4C, RIPOR2, ST18, SERPINE2, PTGS2, SLC7A11, BACH2, GIMAP4, IL12RB2, CD27, ZBTB32, NCAM1, CXCR6, P2RY10, THEMIS, IRF1, TGFBI, COL8A1,
CBLB, GPR15, POU1F1, EYS, LAIR2, RAC2, IL1B, PAX5, IL6, CYSLTR1, BCL11A, LGALS3, KLRF1, B3GALT2, GBP2, IRAG2, ADM, CORO1A, MAF, SH2D1A

Transcription factor: ZNF80 (zinc finger protein 80)
